HDAC2 (histone deacetylase 2) (part 2 of 10)
Homo sapiens, GTRD 20.06

Method: at least one ChIP-seq meta-cluster of the factor in the promoter, -1000 to +100 bp from the transcription start site

Bound genes, continued:
ENSG00000256717, ENSG00000258924, NKX1-2, AC018616.1, SNRPB, CDKL1, AC106820.3, ADRM1, ENSG00000150076, ZIC2, RNU7-11P, C15orf61, GTF3C4, PCDHA4, ENSG00000262097, MPV17L, BTK, ENOX2, CABCOCO1, ENSG00000268107, SAAL1, ENSG00000231265, ROCK1P1, STAG3, HR,
EMG1-1, RANBP3-DT, TMEM70, LINC00473, ZNF737, HLA-DPA1, TDP2, FGF17, HNRNPL, VSX1, AC106875.2, RGS3, KIF21A, ATG2A, ENSG00000237054, DSN1, GLOD4, ENSG00000215154, CADPS, CCN5, FZD4-DT, CLN6, CRISPLD2, NDUFB5, CAMK2N1,
AMOT, LSS, SNAI1, AC021422.1, CCN2, HHEX, MC5R, AC108488.2, TOR1AIP1, IQSEC1, DCST2, CEP89, TMEM69, H2AC17, ENSG00000232768, NLRC5, FOS, RN7SL524P, AL662889.1, TMTC3, SRF, AC010719.1, AC005786.2, GRIK1, C11orf98,
UBE3D, PTCH2, LINC00222, AMOTL2, ENSG00000273106, ZNF646, LOC102724446, VASN, ZNF486, UQCR11, NLN, MISO1, ZIC4, MTATP6P11, ZNF692, PDE9A, GON7, ERI3, RGS7, DPM3, GNPTAB, PRIMPOL, ENSG00000265799, PPP2R2D, PAM16,
C11orf24, TRIL, ZNF784, ZNF253, EFCC1, HYI-AS1, SLCO2B1, RPL35AP17, ENSG00000253477, GASK1B, AC010335.1, KATNA1, TRBV9, CHI3L2, RN7SL267P, ITM2B, DIRC3, LINC00216, DCC, YIF1A, CYP4Z2P, ENSG00000215297, AGMO, PLAC8, AC011461.1,
FOSL2-AS1, MIR345, MFHAS1, NXPH2, LOC124903670, BDNF, ASPH, STK32C, ACP5, TEDC1, ZNF652-AS1, FCGR3A, UPF3B, SNPH, RNU6-544P, ENSG00000258752, ENSG00000283528, RSBN1L, AL110115.1, ENSG00000259115, BCL11B, ENSG00000267745, RIMBP3, MAP2K6, ENSG00000277544,
MAZ, AHCYL2, FLVCR1-DT, PALS1, RPL39, PRAC2, ENSG00000280717, LINC02762, ENSG00000283234, LOC105370103, RNY1P14, PNPLA7, ZNF90, TRPC6, ENSG00000267432, IQGAP1, ENSG00000232259, ENSG00000224535, DCLRE1B, CTRC, AL500522.1, AC009126.1, STEAP3, GNB1L, DVL3,
CTSV, VAV3-AS1, RPL36, AP003419.3, MIR5092, ASPHD1, ENSG00000249141, ENSG00000260764, AC022007.1, ENSG00000224001, EIF3M, SSTR1, ENSG00000268790, ZCCHC4, MCM2, GOT2P7, SLC7A6OS, ENSG00000233333, SEC11C, FIMP1, ENSG00000250850, RNU6-1236P, CRYZL2P-SEC16B, PSMA8, PKN1,
ZNF696, MALT1-AS1, HMX3, NIPSNAP3A, ENSG00000269388, ETNK2, ENSG00000277427, ENSG00000253290, HBP1, CPD, ENSG00000270110, GTF2B, OSTC, RPE, CMC4, ENSG00000232202, C12orf56, GRK3-AS1, APCDD1L-DT, SDE2, BARX2, SP8, AL450468.2, MAP1LC3A, PRELID2,
IAH1, AL133410.1, CLCN5, ENSG00000223458, AL359649.1, HIGD2B, AC009097.3, EMCN, AC092431.1, GDF7, AL121772.3, DYNLT3, NBPF26, COA8, AL513314.1, EGR3, ENSG00000275386, EDDM3A, CDKN3, ENSG00000220960, MIR4727, RNU7-88P, AC025437.5, ACAA1, ODAD3,
AGPAT3, BIRC2, LOC101929457, ADAMTS9, ZNF584, TMEM183BP, AL512306.3, RFESD, PDLIM1, ENSG00000064489, L3MBTL3, EDNRB, RNU6-406P, FGD2, IGLV3-32, ENSG00000282897, SLC25A38, TGIF1, SLC4A2, DUSP14, SECTM1, RSKR, LAMTOR3, SDHAP3, TRAJ35,
LOC105371430, RPL23AP23, ENSG00000233225, JRKL, SPESP1, LINC02015, MYO5B, ZSCAN21, LRRC20, FMC1-LUC7L2, MOB3C, ACAD9, ENSG00000229112, SLC6A8, LCEP1, SRGAP3, ENSG00000201384, BAZ2B-AS1, TRAF3IP3, TMEM126A, PRELID3BP4, APOA4, ENSG00000253394, AC100835.1, NECAP1,
HELT, MYZAP, ENSG00000279378, ADAD2, ZNF536, RNF144B, LINC01012, ENSG00000224647, NANP, KNL1, GRK1, ENSG00000272933, TBX18, C1GALT1C1L, LINC01043, ENSG00000236888, MACROH2A1, AC013356.2, ENSG00000232915, MIR2355, RPP25, RNY1P8, RAB29, CA8, ENSG00000230124,
C6orf132, CLN3, ZMAT1, LYPLA1, LY6E, SYF2, DMKN, ENSG00000225446, OST4, SHANK2-AS3, RNF150, ATP5PB, SELENON, SELENOK, AC007638.1, BDKRB2, ENSG00000248245, LINC00943, LINC02066, UPP2-IT1, UBA6, ORC4, RN7SL177P, BMAL1, TEX36,
PRR19, AL354956.1, CDK2AP1, CCND1, ADAM11, CDNF, ENKUR, EOMES, TTC16, WDR44, SNORA3C, MIR4770, TEX38, PSMA3, ACCS, DENND1B, LOC124903567, CCKBR, AC127522.1, CREB5, OLIG1, KYAT3, BSN-DT, CLASRP, SHROOM4,
ENSG00000278822, VPS36, KLHL35, ENSG00000279393, SWT1, PYURF, RN7SL357P, RNU6-61P, CDT1, EBF1, AC105398.1, TUBE1, C8G, FAM76B, ATP11B, SLC29A3, ABHD4, NOM1, GPAM, PEBP4, LOC105375851, PRKG2-AS1, CLOCK, MRPL2, AGR2,
ENSG00000248795, MAP6D1, ZBTB33, CEP128, ENSG00000234099, ENSG00000254294, DRC4, GRAMD1C, HDAC4-AS1, EIF3F, PHF7, WDR90, AC068790.6, ENSG00000258677, ENSG00000256852, AP003068.3, SGO2, AMFR, NME6, GCNT7, ENSG00000237979, SLC7A1, SRARP, NAALADL1, ENSG00000256582,
BAG1, SLC16A2, SNORD58A, AL139317.1, ENSG00000223899, EOLA1-DT, ARFGAP3, MIR3681HG, DNAAF19, RNU6-929P, ENSG00000253695, POLI, RCN1, AP003119.1, RNA5S17, PLK2, TRIM37, BLOC1S2, ENSG00000214546, ENSG00000224680, ZYX, PPP4C, LOC107984643, BTG1, AGA,
DDX59-AS1, DMRT2, ENSG00000235333, LHFPL4, ENSG00000217094, C5AR1, ENSG00000237423, SHLD1, HPS4, USE1, SPNS1, ENSG00000269476, PDZD2, POLR1B, MIER3, DSC2, ENSG00000231916, ZGRF1, ITGA4, AC008764.6, SLC2A9, C5orf63, TRAK1, DGKA, ENSG00000223653,
TDRD3, MIR4514, ENSG00000227038, EDNRA, ENSG00000269786, LRRC63, CFAP43, DEPDC4, AKAP10, PSMD13, TLR5, FAM171A1, AP001619.2, BRI3BP, ENSG00000267121, ZNF24, ENSG00000254780, SPTBN1, ZNF140, CXCR3, COA1, RN7SKP284, KHDC1, AC092119.2, SNORD58B,
ENSG00000258608, ENSG00000272146, GCOM1, TACC3, ANKRD63, AC020891.2, CGB2, MAP3K14, DUSP11, LTO1, GOLGA2, AL356019.1, SUCLA2-AS1, CTPS2, RNU6-170P, ENSG00000248626, TWF2-DT, TSPEAR, LINC02098, ICE1, SLC7A14, CILP, FKBP5, AJUBA, MTNR1A,
AL662844.3, EZH1, ENSG00000255051, MIR657, GTF2H1, RNU6-270P, AC091588.2, RGS16, RNF217-AS1, CHST3, LRRC23, CD47, ITSN1, CALM1, AC079763.1, MBNL3, ENSG00000258465, IKZF5, PPHLN1, HSPB8-AS1, LINC01069, PAPOLA, CFAP65, LINC02614, LAMB2,
SRFBP1, HJV, LINC02410, MIR4716, LINC00926, LINC00426, RGS2, ERP27, GLUD1, GRID1-AS2, ZNF687, C19orf33, OGFR-AS1, PAQR3, RNU6-1096P, IFFO1, PROCA1, TSPYL5, ENSG00000196826, AC108516.1, NR1H2, COG5, WTAPP1, ENSG00000239528, DENND4A,
RNU7-70P, CDK11B, HOXD1, RPL31P51, LINC00163, HNRNPK, SERHL, DVL2, MTREX, ACP4, Z95114.4, SLC26A6, AKAP6, ITGA6, IDO1, DOC2A, ENSG00000279946, ENSG00000240704, DUS1L, CC2D2A, Z99572.1, TIE1, AC092634.4, PARP14, RN7SL173P,
ATP1A3, CNPY3, ENSG00000237352, C19orf12, AC104389.5, ENSG00000164616, IGLL5, ENSG00000180385, LOC101927793, AC008736.2, CST9, AL157888.1, RSL1D1, MOCS2-DT, ENTREP1, RNU6-944P, ENSG00000263125, LOC124907890, ENSG00000273270, ENSG00000249367, RN7SL75P, CYP2U1, TAB3, ENSG00000261761, DNAL1,
LARP6, PSMD10, RFXANK, BDH1, CASTOR1, RPA1, MAB21L4, UBE2L5, KLHDC8B, PTPRG, TRIB1, CGN, LOC101929657, SRXN1, MRTFA, AL118558.3, ENSG00000250529, PGBD1, SULT1A1, LOC124902694, DFFA, ENSG00000270982, DDX11L10, POLR3K, PCLO,
SURF4, ENSG00000258628, MIPOL1, MS4A5, WDR26, TBR1, HAS2, ENSG00000225066, ENSG00000228943, CPNE2, ENSG00000227176, PKD1-AS1, CHCHD6, URGCP-MRPS24, CCDC34, SDHAF1, ENSG00000276784, ARHGAP27, ZNF532, AL928654.2, SOX21-AS1, GPR55, MAP3K1, ARHGAP15, MGLL,
CEACAM1, PXDN, CYP3A7, POMC, ANKDD1B, MRPS9-AS2, LOC105372143, RIF1, GIT2, PHF12, SLC43A2, NDUFB2, AC024267.6, ENSG00000233963, LOC101927377, ENSG00000279641, PPP4R4, ARSB, ATP2A1, PBX1, RPS6KA5, ENSG00000224459, C7, DPY19L2P1, RPS8P4,
PRKCG, GSX1, DNAJC27-AS1, FAAP100, ENSG00000277922, ENSG00000215878, CHAC2, ENSG00000257390, SNORD43, AQP5, ENSG00000261514, OLFM1, AL022157.1, ATP5MC2, TMEM253, TCF24, TRAJ26, CIT, BACE1, ENSG00000259353, C8orf76, APOE, AC087164.1, ENSG00000233730, NSMCE2,
ENSG00000271181, ENSG00000269749, ENSG00000260782, TRG-AS1, ENSG00000257327, AP003469.3, TAB2, ERMP1, DLGAP3, RGMB, LINC00620, PILRA, AC108751.4, LINC00670, AC243547.2, AC022915.3, CDC73, IQCH-AS1, DGKD, SLC12A8, ANKRD54, JAM3, SNORA7A, TRIM33, KCNJ12,
COQ10B, RSPO1, AC097532.2, ALOX12, MAP7D1, LINC02855, TEPSIN, EIF2AK3-DT, RAP1B, PLRG1, NLRC4, ENSG00000280403, STRIP1, RPL21P25, ABCB10, NIPSNAP3B, AC068724.1, RPS21, ENSG00000238045, ENSG00000231978, CELA2B, LOC100130620, SNX9, HCFC1R1, ENSG00000280181,
DEMA1, ENSG00000247570, GSE1, CUEDC1, AP001208.1, PSMA2, RNA5SP438, SHARPIN, AC096536.2, SLC23A3, TAF8, PTGS2, ADPRS, NCAM2, RNU1-31P, AC006372.2, RNU4-59P, ENSG00000254732, MCMBP, KHDRBS3, IFT81, CRIPT, NIF3L1, ADGRD2, HEY2-AS1,
ENSG00000223635, PRRG2, LINC02369, SLC25A15, PIMREG, PA2G4, RN7SKP135, PRDX4, SUSD5, PMS2CL, B3GNT9, FOXD2, LAMB1, ZNF836, AC008443.3, ENSG00000262587, IFITM5, AC005332.1, MIR4767, MVK, HTATSF1, MIR106AHG, AC003009.1, PTPN22, LOC107986453,
TOB2, DIS3L2P1, RNF32-DT, MORN2, DNAJC25, ZHX1, ENSG00000270228, ENSG00000216519, TMEM92, HIF1A-AS3, ARAP3, C3P1, ENSG00000270992, FAM237B, RN7SL431P, AC137834.2, GTF3C6, BATF2, NFATC4, CIBAR1, ENSG00000241478, CSNK2B, IFNG, GPX1, ENSG00000274150,
NR2E1, CATSPER2P1, RSF1, ENSG00000233327, SMARCC2, ENSG00000229087, DSP-AS1, CTXND2, CFAP52, FUZ, MYLK3, NT5C3A, VPS13B, MIR6813, TCEAL7, ENSG00000223768, ZFX, ALKBH1, KAT6A, BIRC5, SEMA4F, NALF1, CNNM3, UIMC1, RTL9,
RPL7P60, ENSG00000280161, ENSG00000119812, ENSG00000254678, MIR324, RNU6-565P, PABPC1L, SUSD3, INSYN1, LOC124902108, SMAP1, ENSG00000238242, SDHB, ENSG00000258981, VEGFD, DDIT3, C5orf22, GPX6, AC061961.1, TACR3, ENSG00000255145, ENSG00000273472, ASB8, PACRG, RPS18P12,
NME8, RNF40, NECTIN4, LOC105371773, ENSG00000237130, FGF14-AS2, PDCD2, SNORD32A, CBX5, LINC02611, LMNB1, AC008734.2, NBPF11, AC025183.3, AC087521.3, KLHL27, PKNOX2-DT, EHBP1, COQ7, PADI4, RTL10, REPS1, ST8SIA2, MIR4278, AC011481.1,
ZNF629, CTCF, NIPSNAP2, LINC00967, C8orf44, AC092171.4, TAOK1, TSSK3, EBI3, VRK2, CHMP1B, SELPLG, CDH4-AS1, ORMDL2, AC011474.2, FRMPD4, CPEB2, ZNF135, WDR4, KCTD17, EHD1, HTT-AS, SNHG12, LNP1, ANKRD6,
AL136131.3, LMX1A, PFKP-DT, ACHE, AC025437.4, PCED1A, ENSG00000279268, LINC02537, ENSG00000281548, CCPG1, PCYT2, ENSG00000251204, SBK1, ZFHX3, CTDSP1, MIR4659B, MIR4530, DBX1, UNG, PLK3, DHX40, LINC00200, ECI1, RRS1, DCAF7,
SDHAF4, TC2N, NDUFS1, SMAD3-AS1, COL22A1, CALR, ZDHHC16, ERVMER34-1, ENSG00000262583, ENSG00000275645, SKOR1, MAML3, CLDN14-AS1, DISC1-IT1, ENSG00000164053, MTATP6P13, ENSG00000229519, PLEKHG4, LOC124900294, ENSG00000230098, ENSG00000267748, LEPROTL1, ANLN, TEDC2-AS1, AC092687.1,
AREL1, ENSG00000223475, AL162390.1, ABCA11P, H4C8, ARL17A, AC005618.1, SPAG9, RTBDN, CHRM2, CABLES2, ZMAT5, STOML1, PERP, HNRNPMP1, TMEM244, DNAJB5-DT, IL17REL, TK2, TMEM11-DT, AL050402.1, ATP8B5P, GDPD3, ENSG00000225806, ICOS,
ENSG00000242797, TBC1D19, ITIH3, AL024497.1, AC109462.1, RHNO1, FGD4, ALDH3A2, ENSG00000274342, MSANTD3-TMEFF1, THAP10, SLC35D4, LINC03140, B4GALNT3, NSDHL, PLA2G4B, AP001432.1, APOL2, AC016999.1, ENSG00000236869, HES4, GALNT5, AC091096.1, AP004609.1, LOC101927825,
CDH22, TRBV27, HARBI1, LINC03126, AC137894.1, ENSG00000256098, CCL2, SEMA4G, IL6R, SELENOH, TTC8, TMEM140, AC126121.2, TRIM59, LINC03143, MYO5C, AL355102.3, RPS3AP34, LOC124904802, AC008738.6, HOXA4, ENSG00000269303, TTC39C, RN7SL717P, MDFI,
MYH9, AP4B1, POM121C, TBC1D15, PLCB4, ENSG00000231150, TRMT44, E2F5, CCNF, MYOCD, STAG3L5P, STRADA, RPS12P9, CRABP2, PITPNC1, HSH2D, RPS2P6, ENSG00000265794, ENSG00000266907, DNAAF11, MATN2, ENSG00000274836, JAGN1, CD28, ENSG00000236274,
RPL17P47, ENSG00000273297, NHLRC1, CUL4A, ZNF280B, EIF5AL1, ENSG00000259164, CCDC13, INSYN2B, AC100778.1, CDHR3, HEXIM2-AS2, UHMK1, SLC4A11, CCT6P1, ST7-AS1, CPN2, ZNF213-AS1, NECTIN1, PDE3B, ENSG00000124593, ENSG00000255427, FOXI3, COX6C, RNU6-559P,
MRPS11, NPHP1, AC127002.2, AC104758.2, PPIAP10, AC008700.1, B4GALT2, ENSG00000224565, MIR6508, ENSG00000279271, ENSG00000256843, KLHDC9, EFCAB6-DT, ENSG00000227241, ENSG00000231294, KIAA2012, NAE1, Z93241.1, ERGIC2, GPR157, CHRM1-AS1, LAP3, PPP1R2B, AL137009.1, ENSG00000279243,
EXOC1L, ENSG00000224786, LLGL1, RNU6-84P, C19orf84, H1-10, AC090589.2, AC074050.3, NOMO3, ZFP37, RTKN, CCDC6, ENSG00000206828, STX16-NPEPL1, ATMIN, ATAD5, TENM4, TRAPPC12, UNC50, PRKDC, CAPN8, ENSG00000264970, OR7E100P, C21orf58, CHRD,
INTS1, RHEBL1, HRH2, UBAC2, MAD2L2, FSTL4, OVOL1, ANKRD13D, GALNS, ENSG00000216331, AC113189.1, SH3PXD2A, SNORA30, TDRD5, GABRG2, ENSG00000214826, FAN1, RTL8C, MORN1, SEPTIN7P1, CFB, TP53BP2, RABGGTB, ZNF778-DT, CEP152,
IRX1, ECH1, AC005520.5, IP6K1, HECTD2, AL035409.1, AC105265.4, LYZ, RPL29, KDM2A, LOC124900307, MEIOC, SACK1F, PDGFB, ABRAXAS1, CXXC4-AS1, LINC01619, ENSG00000243300, AC084018.2, ARHGAP4, AC239868.3, HOXC4, TTBK1, CDS2, AC064871.2,
EPS15, AC084036.1, WDPCP, ARL14, ENSG00000280649, ENSG00000227702, FGF1, FAM186A, SH3KBP1, CNTLN, CCDC125, SRP9, ENSG00000255221, JAZF1, MIS18BP1, SLC44A3-AS1, HNRNPUL1, USF3, TUBB8P1, ARAP2-AS1, GRSF1, ASPDH, ELMO3, GS1-24F4.2, ADAMTS20,
GLUD1P2, LSM14B, TCHHL1, SPIRE2, GPR146, SETBP1-DT, TMED4, COL18A1, RNU1-72P, ENSG00000280186, ZMIZ1, EXOC3L2, ADGRG2, LLGL2, HS3ST2, NOL6, PAFAH1B2P2, AL391863.2, LTN1, ENSG00000252408, ENSG00000201931, APOM, MGC12916, ATP5MC3, MIR6821,
CORO7-PAM16, AP001160.2, PMS2P3, SLC1A5, H4C6, ENSG00000259738, RHOF, ZNF16, RHAG, RNF103-CHMP3, TMEM132E, ENSG00000257488, CCDC178, SNORA70, CDC37L1, ENSG00000254271, C10orf67-AS1, MYL1, ZYG11B, MAGIX, PRAMEF31P, RCOR3, WDR49, CCDC142, USB1,
RN7SKP116, LINC02454, ZKSCAN8, ZC3H8, SLC4A5, LIAS, ENSG00000230312, ENSG00000233270, ENSG00000279630, GPC4, AC093281.1, ENSG00000259380, RPS15AP29, LPCAT3, PTPRD-AS1, SLCO1C1, LINC02125, GDNF, OPN1SW, ZNF143-AS1, SMARCD2, HSPA12A, EWSAT1, ENSG00000237897, ST6GALNAC2,
AC008035.1, UNC45A, ENSG00000274446, BTNL9, TMEM59, ENSG00000281620, ENSG00000234076, AC096745.2, ENSG00000244627, RNU6-586P, LINC00877, AL592071.1, MEIOSIN, GCNA, ZNF296, TPRKBP2, RNU6-1031P, ENSG00000280189, ZNF658, PGLS, TCAF1, SLC47A2, TMEM186, TMPRSS6, LINC00856,
MAPK14, B3GNT3, RELA, SLAIN1, ENSG00000186047, ENSG00000267173, DEFB123, ZBTB21, PTBP2, FBLN2, ENSG00000258957, PSMD8, ACER3, LINC00937, SPHK2, TRIM36, TIMP1, ENSG00000256681, EPB41L3, ATP2A2, SNORD3E, PARP11, CROCC, RNU4-29P, ENSG00000251735,
ALDH1L1-AS2, SACK1H, CLPSL2, SLC25A21, FAM20A, FAM89A, MED12L, GTF2I, C20orf141, ENSG00000242198, TRIP12, OTUB1, COL17A1, MRM2, AC130710.1, LRRC8E, ANKS1A, EEF2, ENSG00000163156, RNY1P11, ENSG00000279229, RPL17P30, RWDD2A, AC139530.1, ZFX-AS1,
DARS1-AS1, ZSCAN30, LOC338694, ENSG00000270673, RNA5SP122, PLEKHA4, ENSG00000224361, RNU5E-6P, ELAVL2, PARD3, ANKRD37, CCT5, SLC61A1, ABCA9, MARCHF8, AC023137.1, DIPK2A, AC027335.1, AC004241.4, SUB1, ENSG00000233672, AP001496.2, MBNL1-AS1, ZNF765, ENSG00000201628,
HHIPL1, LOC100288637, BOD1L1, PRR4, POMZP3, ENSG00000236818, AL645924.1, ENSG00000260657, WASL-DT, ANAPC5, MELTF, TSSC2, ZNF414, CDC42BPG, MAGOH-DT, RN7SL804P, ENSG00000278334, CLUH, ZC3H18, RNY4, FOLR3, CACTIN, ENSG00000280003, AJ009632.2, SCAT8,
RAMP1, ENSG00000231694, RNVU1-1, PIR, LINC03050, GREB1L, PLD1, KSR1, VDAC1P13, SAT1, ENSG00000279753, ENSG00000234061, ENSG00000267147, FAM193A, ENSG00000267475, AC135782.3, ACTR8, IQCN, COXFA4, ZNF704, CCDC69, PHF14, FUT1, ENSG00000267334, SHISAL2B,
KRT7, TMEM235, RPL17P39, RPS9, RNA5SP96, AC002128.2, UBL5, TMBIM4, LOC124900431, ACO2, ICAM4, TRIM17, RGS22, SCIRT, ZNF302, BCR, INSIG1-DT, DIAPH2, SLC10A7, TINAGL1, SLC4A1, ENSG00000259370, XXYLT1-AS1, ARSG, SLC67A1,
RNPC3P1, HAT1, ENSG00000230138, ENSG00000279610, NDUFAF3, ANKRD55, ENTPD7, AURKB, NKX3-1, RASSF1, AC019254.1, GYPA, GMCL1P2, KCNN2, JADE3, ENSG00000261077, ARF5, NDRG1, ENSG00000276530, MGAT4B, RN7SKP129, RAB1B, ENSG00000187172, AC074389.3, ENSG00000238092,
FRA10AC1, PSMC5, CUL9, AP003354.2, VPS37B, YPEL2, ANKRD46, HAPLN1, AL669970.2, ANAPC2, FBXL2, VTN, ENSG00000228201, AC233992.3, ENSG00000260927, ENSG00000259354, CAND1, MTERF3, MAST2, LINC02425, TNFSF4, VCAM1, FA2H, AC005785.1, AC098587.1,
KCNA4, SLC2A8, RNU6-1201P, AC103564.1, ENSG00000228903, ENSG00000177418, UBA3, IDH2, ENSG00000283186, ENSG00000257921, SCART1, MAFF, ENSG00000219433, GAS7, COMT, GMFB, GRIN3B, TMEM102, ENSG00000197943, NALCN, ENSG00000237436, MLLT3, AC074011.1, AL138995.1, AC005759.1,
COL4A4, UNC5B, AL008636.1, LINC01565, GIGYF2, ENSG00000252461, RPS6KA3, IL20RB, DLX6, RACGAP1, ENSG00000242337, MIR151B, AC116351.2, FHIP2A, RPAP3, AC006055.1, ENSG00000227505, WFS1, SLC35E3, ABCA17P, RN7SL700P, PDZPH1P, SPATC1L, AC009806.1, PRKACA,
AL645608.7, GDF15, EPN2, ERBB2, DCAF13, SH2D6, ENSG00000213310, ATP8B1, POP4, MIR3929, TAOK2, AC097372.1, CDC14A, CDK3, H2AJ, ELOVL2, RNASEH2B, ABCE1, SMG6, ZNG1E, SUCLA2, LENG1, MT1X, ENSG00000271278, ZNF570,
THOC5, ENSG00000148362, AC005774.2, ZNF507, RNA5SP34, IPO11, DMBX1, ENSG00000214121, RPS6KA2, AIF1, H1-4, USP18, NTRK3, SNRPF, MMD, MZT2B, TMCC1, RPLP0, ENSG00000271714, FTH1P6, LOC101928093, PRICKLE2, RNU7-165P, MIR211, ADO,
LOC102723971, AC010542.5, AL034550.1, BIN3, CGREF1, SNORD56B, FAM149A, ENSG00000260156, TRAV3, TESK2, HLA-A, RRM1, CHCHD10, GSX2, SLC16A6, CYSLTR1, ENSG00000278388, IKZF1, LOC100421622, ENSG00000274647, DDX19B, CSF3R, PER3, DAGLB, SOX5,
ARPC5, LGALS8-AS1, ZNF517, RPL31P11, ENSG00000252139, ENSG00000258301, GNL2, AC009495.3, GREP1, APOBR, ENSG00000227482, CROCC2, NBAS, SLC35F3, AC145285.6, AL138963.1, ENSG00000144455, PLSCR4, SMIM7, TMEM80, C2CD3, CHCHD5, HK2-DT, ENSG00000256035, AJ003147.1,
APOA1, TAP1, CDCA3, ENSG00000279283, UNC79, BCRP8, PPP3R1, TM4SF4, ENSG00000259228, PIP4P1, ENSG00000277941, TJP3, TUBGCP3, RPS12P12, TMEM220, EFNA3, AC092120.1, KBTBD2, TRAPPC5, SMIM19, OSER1-DT, STK4-DT, MRPS15, TRIM21, DTD1-AS1,
LRRN2, KRT8P43, MIS18A-AS1, DCAF10, ATG9A, TGDS, LINC00242, LINC02328, ZNF33B, LOC124900886, ZMYND10, EIF3J, MIR4453HG, LOC100996437, AC105150.1, ZNF132, ENSG00000227163, NUP210L, UBALD2, ENSG00000176700, MYEF2, ABCC1, MIR3174, LOC284798, RNU2-63P,
GPCPD1, LINC01572, PSMG1, ENSG00000257139, ENSG00000267477, IFIT3, KCNIP4, RNU6-723P, RNU7-63P, ENSG00000228839, MT-TL2, FENDRR, RN7SL608P, UPF2, SYS1-DBNDD2, ENSG00000280217, OBSL1, ENSG00000253385, AC019118.2, NFKB2, LINC01506, CDHR5, IQSEC3, ENSG00000225969, AC007879.2,
SPTSSA, ENSG00000233529, SPTAN1, H4C16, MYOM3, ENSG00000223479, FRS3, NTAN1, ENSG00000213857, TNFRSF11A, ENSG00000283208, EPC1, IGHV3-66, CLDN10, AC245052.1, MMP7, RHPN1, CCDC88C-DT, ATP5PF, LOC124901507, ENSG00000280168, PITX1, ZNF606-AS1, MIR5787, MIR6512,
NUDT19, AC005089.1, ENSG00000240777, MIR4322, SMYD4, GPR150, C9orf85, LINC01775, TP53, AC010776.2, LRP1, LRRC37B, ENSG00000278862, LINC01923, DOHH, KCND3-IT1, CAPN2, ENSG00000260549, SMS, ZNF335, RNU5F-1, AP005136.3, H2BC8, NBPF15, CDKL3,
LOXL1-AS1, RAC2, GDAP1L1, ENSG00000234819, ENSG00000234961, ZNF417, SLC33A2, MIR3155A, ENSG00000257800, ENSG00000226968, RNU6-384P, PBDC1, ENSG00000248503, GRK4, ARIH2, EFCAB14-AS1, ENSG00000245526, ENSG00000281126, PRPF38B, FOXL1, RASSF6, MLF2, FUNDC2, ENSG00000233264, ENSG00000279959,
RNA5SP202, GNE, TPO, RPUSD2, ENSG00000255330, SLC8B1, Z98884.1, SNHG8, ENSG00000259572, EMID1, SEC61G, LINC01266, ZMYND15, COMMD5, RPS2P32, BFSP1, BCAR4, SH2D3A, CYP4F3, DAAM2, MIR4689, SNTG2, SLC22A31, AC078929.1, AL163953.1,
PNRC1, AL442128.2, TBC1D16, RDX, SSUH2, VLDLR-AS1, AC145423.2, ATOSA, ENSG00000259003, CPSF1, ENSG00000270558, ENSG00000250272, ECD, AC097505.1, MIR609, AMDHD2, VPS16, SCN4B, AKAP1, FREM1, RNU6-1090P, FBXL12, ENSG00000232908, ELF2, DHRS4-AS1,
MYRIP, EMG1, ENSG00000132832, RNGTTP1, AF186192.1, AC009055.2, BARHL1, POU4F3, LRIG3, ENSG00000257433, SPMAP2, AMD1, EMC10, FBXO36, GLI1, ANO9, WIPI2, ENSG00000230385, C6orf141, CPEB4, TNIP2, STOX1, ENSG00000204860, ENSG00000270166, RPL21P87,
ENSG00000237923, ENSG00000235910, RN7SL69P, PAFAH1B1, PTGES2-DT, LINC02026, MAU2, STRC, NBPF3, AC100793.4, AC006504.7, ACTG1P12, ENSG00000257289, TCAIM, GNG4, SOS1, ATF3, FTL, ENSG00000243280, ADAT1, FKBP3, SPIN1, LINC02391, SLC35E4, SF3B2,
VCP, LINC02868, PTPN7, GNG12, FAM174A-DT, GYG1, CIMIP4, LOC101927661, LCA5L, COA5, AC012574.1, CTNND2, ENSG00000228327, TTK, HMGN2, LPGAT1-AS1, RNU4-41P, UNC13A, AL121929.1, ENSG00000224764, GPR176-DT, ENSG00000255508, RPLP1P9, LINC03013, AL353813.1,
AC138932.2, ENSG00000231251, PIK3CG, SLC38A2, SPAST, EDC4, CSTP1, FNDC11, SLC25A40, RPS28, CGB7, RASD1, EIF4G2, BSCL2, NETO2, CASD1, ENSG00000267082, EEF1A1P45, C6orf58, PRANCR, AP001029.1, TATDN3, ENSG00000273015, LINC01465, ZNF510,
AC108449.3, FCMR, AC017083.1, RNU6-397P, AC068898.1, SNRNP48, FOXN3, GLOD5, FXYD6-FXYD2, PPT1, SMPD2, LOC119746555, ENSG00000252839, FERMT3, ENSG00000260081, PARP4P3, RCAN1, NRAS, ENSG00000255921, AC104521.1, ENSG00000258952, LOC105372710, NAGS, LIFR, SEC23A,
ENSG00000244009, GMDS, AC021016.3, NXPH3, CDK6-AS1, DAND5, LINC02927, INKA2, PPP1R9A, RPL6, ENSG00000280365, AC004754.1, AL139424.1, HSPA6, YIPF3, MRPS21, ENSG00000283224, LINC02275, LOC124906380, RNA5SP243, AC092941.1, TIMMDC1, NR1D2, ADGRV1, ENSG00000218596,
LINC02764, EPOR, ENSG00000280139, COQ4, EHHADH, GEMIN2, SLC35E2B, LINC02321, RAPGEF4, PRCD, MRPS6, APBA3, SLBP, SYNCRIP, FERMT1, PLCH1-AS1, ENSG00000258476, PGLYRP4, FOSB, AL121992.2, PSMB9, HBEGF, ENSG00000214889, ENSG00000250159, AHDC1,
CETN2, H2AC15, NAP1L2, DUS3L, EPHB6, DNAJC17, CAND2, ENSG00000235354, ENSG00000234281, NARF, ENSG00000257228, AC087477.3, PIK3AP1, TMEM38B, TUBA1C, TGFB2, CIBAR2, NUDCD2, ENSG00000279602, KEL, ENSG00000279121, MED25, CKS2, ENSG00000273433, CALHM5,
TMEM198, RPS16, GPNMB, ENSG00000248278, LRRC56, MBLAC1, MFNG, CGNL1, NEUROG1, ZNF419, PLAUR, ENSG00000249372, IARS2, PSPC1P1, HSP90AB2P, KLHL17, ZNF672, RLIM, ENSG00000269026, MMP24OS, GAPDHP50, ZNF830, ABCD1, ENSG00000268510, ALG13,
PIWIL4-AS1, MIR3199-2, PLEKHB1, LOC100506405, LRRC27, CHURC1-FNTB, ACADSB, ANKRD12, LINC00839, WHAMM, AL513324.1, STAT5A, ENSG00000235847, ZNF786, ENSG00000230299, ENSG00000228262, PSD4, MT1A, AASDHPPT, ENSG00000275646, SPIN2A, ZNF2, CFAP410, RDH12, FOXC2,
TP63, DNAJC27, SRRD, POLH, CRPPA-AS1, SCGB1A1, ERC2, CCT6A, UTF1, NOP10, LOC124900361, TMEM108, LOC124900236, TMEM248, ARL2BP, ZNF582, ENSG00000223791, KAZN, PDE2A-AS1, AC000120.1, SGCZ, GINS3, ITPKB, ZNF251, C11orf68,
TANGO2, ZNF778, ADM5, ENSG00000283411, CPEB1, MMP23B, ENSG00000233480, CABP1-DT, SLFN5, ENSG00000226284, DKC1, RBM27, C19orf25, AC108025.1, RPL9P20, LINC00886, ENSG00000260328, UQCC2, SET, AL157834.1, CENPN, NRIP2, CHD1L, AREG, CYB5R2,
CEP55, CYP4V2, MED29, PSRC1, SDHC, OR10H3, LOC102724624, RNU6-145P, AP002761.4, ENSG00000248127, UBA5, EXOC3L1, ENSG00000255139, FAM43B, ZNF346, FAM86KP, NUDT14, AC093732.2, NDRG4, ENSG00000145075, LINC02281, ENSG00000280153, CLPTM1, STAG1, BLMH,
AL121790.2, ENSG00000273084, PCNA, AC000068.2, ENSG00000225727, KCNA3, ENSG00000213888, SCAF1, ZGPAT, SPINT1, METTL3, CYP4A43P, ARB2A, SH3BGR, ENSG00000257065, MIR3688-2, CRABP1, ESPN, CR392039.4, RPN1, ENSG00000269533, SCNN1G, AC124067.2, CCDC88B, RAVER1,
FOXP1, MATK, POU6F1, ITGB1-DT, DENND5A, LOC107984948, ADAMTS6, MANEA-DT, FER1L6-AS1, SLC25A53, HDGF, STAG3L4, ENSG00000260526, ATOH1, GOT1, HIF1AN, RBMS3-AS3, KDM2B, ENSG00000213201, SNRPB2, TLX1, FAM78B, ZNF641, ARMCX2, AC009053.2,
Z99774.1, CDC37, LINC01128, ENSG00000213946, SF3B5, PKD2, MBTPS2, BANF1, CNNM1, CSPP1, ENSG00000217495, PPP1R14C, MEN1, CYYR1, EFR3B, TAF5, ENSG00000255872, NENF, KANTR, RNF8, PEBP1, MIER1, RORA-AS1, ANKMY2, SAMD14,
C20orf203, NCK2, LOC124902623, AC012508.2, H2AZ1, SLC66A1, RNU5A-1, ENSG00000240006, MYBBP1A, CEPT1, ZER1, ACBD7, AP5S1, PABPC3, SDCBP2-AS1, GABRA4, HEATR6, AL445490.1, ENSG00000244167, ENSG00000250496, RFC5, ENSG00000260851, ENSG00000223874, ENSG00000249209, RAB15,
ENSG00000229497, TRBV7-3, NDUFA1, THAP2, RNU6-173P, ENSG00000228283, ENSG00000279663, DPY19L2P3, MMP28, KIFBP, SMAD5, INAFM1, LY6G5C, PIWIL1, LOC105374655, CATSPERG, BIRC6-AS2, SNORD59A, NECAP1P2, AC023906.3, ENSG00000224204, SEH1L, TOMM5, ENSG00000225169, SHISA8,
ABCC5, GIT1, ENSG00000267905, TBXT, ENSG00000228085, ENSG00000227243, ALDH1B1, CNGA1, LCIIAR, SPATA33, ENSG00000274414, NPHP4, ENSG00000273674, ENSG00000214077, DTNA-AS1, H3P9, ACSM3, STOML3, JAK2, UBE2D3, LMLN, ZNF485, ENSG00000233098, LINC02352, ENSG00000272459,
SLC30A5, LOC100271832, ENSG00000237637, SPOCK1, AC105137.2, POU2F3, FGL1, HSPB2-C11orf52, MSLNL, LIME1, ARAF, POLR3A, BRK1, ENSG00000255606, NETO1, CHEK2, ENSG00000279672, LINC01433, AC005332.6, SLC15A2, ENSG00000254223, LRRC71, FRG1HP, ENSG00000259898, LIPE,
PARP16, XRN1, BOLA3, APOBEC3C, MS4A6E, ENSG00000231991, ENSG00000258052, ENSG00000237672, ENSG00000269755, LINC02863, TVP23CP1, PRSS53, LAMTOR1, LINC02052, SNX32, ALG1L2, EIF4A2, ST3GAL5, TRIP11, ENSG00000274500, SLC20A2, ZNF649-AS1, ENSG00000229751, AC090138.1, AL157392.5,
TMEM161B-DT, GPR18, ENSG00000277611, CITED1, ENSG00000229473, ENSG00000257649, COQ10A, ENSG00000269054, ENSG00000234705, SLC25A1, AC100788.1, SCAMP4, ENSG00000272250, AP1B1, SYBU, ENSG00000235669, IQANK1, DOCK2, ENSG00000251550, PIEZO2, DECR1, SPINDOC, PPM1A, ENSG00000227014, TCERG1,
SEC14L1, ENSG00000246596, LOC124900561, MRNIP, ENSG00000258332, LOXL2-AS1, PRMT6, ENSG00000251526, TLCD3A, ENSG00000235088, CCZ1, TAPT1, ATP5MFP1, FAXDC2, SLC13A3, AC005479.2, PRADC1, PPP1R3B, POU1F1, ZNF213, ACY1, ENSG00000151067, AC016773.1, ENSG00000213926, AL390763.1,
ENSG00000223910, ENSG00000245281, TNS1, RGS1, MAP3K5, EIF4E, LYL1, B3GALT4, GADD45GIP1, ENSG00000228322, CACYBP, ACTN1-DT, ZNF567, CST2, ENSG00000266270, SNORA55, ENSG00000254618, NTM-AS3, ENSG00000233908, AC008738.1, CCL3L3, AL049597.2, RAD23B, ENSG00000235020, SELENOV,
ENSG00000227946, SDCCAG8, AL358613.2, IMPG1, IMPA2, LRSAM1, ENSG00000232739, NPM3, KCNE5, MRGPRG-AS1, CYTH3, WDR7, ENSG00000219622, CCNDBP1, WDR20, GNA11, CHST6, HM13-AS1, ST13P12, TMCC3, CORO1C, MTCO3P10, FAM131B-AS2, PEAK1, RNU6-190P,
RAVER2, MITD1, ATP6V1F, MIR3165, LOC101929488, RAD51, CEBPZOS, EVI5L, BTN2A3P, MIR6071, SERPINF2, ENSG00000205682, SNAPC5P1, TMEM91, LINC01806, NEIL2, AL161757.2, AL139348.1, ENSG00000237301, HUS1, AC026458.2, RNA5SP222, CAPN14, GRHPR, ENSG00000231881,
ENSG00000218363, ILDR2, TAF13, BBLN, SLC4A7, IFT52, ENSG00000279631, SLC16A11, AIMP2, LOC101927269, ENSG00000230212, HGSNAT, HTT, DSEL-AS1, LINC01116, ABHD15, GDF1, MTHFS, VPS33B-DT, PIGH, SPO11, NUTM2A-AS1, AC048341.2, PRAME-AS, FOCAD-AS1,
TSLP, RIMBP3B, ENSG00000231113, PTPRG-AS1, SNORD17, CCDC93, MMS19, RNA5SP185, LENG8, PGLYRP2, NUDT22, FXYD1, ENSG00000267952, AL109614.1, IFIH1, TFRC, AC078909.1, GPN3, SLC22A23, RPS11P4, DNAJC7, XPOTP1, ENSG00000278951, EIF2A, ENSG00000225365,
ENSG00000241556, POLR2J, AC005180.2, AP001363.2, ENSG00000229693, HOXB13, AC068580.1, SCAMP1, HLA-L, TYK2, SUGT1P4-STRA6LP-CCDC180, SLC14A1, RAB32, PHYHIP, GALNT15, ENSG00000228816, IGLV1-50, MT-TQ, AC080188.1, ASAP1, PRKAB1, ENSG00000229228, AC116036.2, ENSG00000229421, LINC01819,
DTX3L, PLS3, MIR4500HG, ENSG00000236156, ENSG00000230161, TRPS1, ZNF230-DT, PRAP1, PDHX, ITGA10, TSHZ2, CTH, SOD2, ENSG00000255085, MRM3, EYA1, AP001453.1, ZAR1L, SLC9A5, DHX36, CCL3, XKRX, VTI1A, CEACAMP1, BICD1
